Organism: Saccharomyces cerevisiae S288C
Source: Saccharomyces Genome Database phenotype annotations

Genes whose perturbation gives this phenotype (95):
- HEM14 (oxygen-dependent protoporphyrinogen oxidase): null, systematic mutation set PMID:27693354
- CYS3 (cystathionine gamma-lyase CYS3): null, classical genetics PMID:33502852
- REV1 (deoxycytidyl transferase): null, systematic mutation set PMID:27693354
- HCR1 (translation initiation factor eIF3 core subunit j): null, systematic mutation set PMID:27693354
- YOL024W (uncharacterized protein): null, systematic mutation set PMID:27693354
- HSE1 (ESCRT-0 subunit protein HSE1): null, systematic mutation set PMID:27693354
- HOM3 (aspartate kinase): overexpression, classical genetics, SD + Am, 2.8-fold increase in intracellular threonine relative to the parental strain in SD + Am PMID:38456673; unspecified, heterozygous diploid, SD + Am, 4.4-fold increase in intracellular threonine relative to the parental strain in SD + Am, and 1.7-fol PMID:38456673
- BOL3 (Bol3p): null, systematic mutation set PMID:27693354
- LSM1 (Lsm1p): null, systematic mutation set PMID:27693354
- ADR1 (DNA-binding transcription factor ADR1): null, systematic mutation set PMID:27693354
- RPL34A (60S ribosomal protein eL34 RPL34A): null, systematic mutation set PMID:27693354
- PHO80 (Pho80p): null, systematic mutation set PMID:27693354
- RPL35A (60S ribosomal protein uL29 RPL35A): null, systematic mutation set PMID:27693354
- RPL8A (60S ribosomal protein eL8 RPL8A): null, systematic mutation set PMID:27693354
- RPP2B (ribosomal protein P2 RPP2B): null, systematic mutation set PMID:27693354
- RTG3 (Rtg3p): null, systematic mutation set PMID:27693354
- YUH1 (ubiquitin-specific protease YUH1): null, systematic mutation set PMID:27693354
- UBA3 (NEDD8-activating protein UBA3): null, systematic mutation set PMID:27693354
- FUM1 (fumarase FUM1): null, systematic mutation set PMID:27693354
- GCV1 (glycine decarboxylase subunit T): null, systematic mutation set PMID:27693354
- LEU2 (3-isopropylmalate dehydrogenase): null, classical genetics PMID:33502852
- GPM2 (phosphoglycerate mutase family protein GPM2): null, systematic mutation set PMID:27693354
- HOT1 (Hot1p): null, systematic mutation set PMID:27693354
- UAF30 (Uaf30p): null, systematic mutation set PMID:27693354
- RRG1 (Rrg1p): null, systematic mutation set PMID:27693354
- SAP4 (Sap4p): null, systematic mutation set PMID:27693354
- FYV5 (Fyv5p): null, systematic mutation set PMID:27693354
- YBR085C-A (uncharacterized protein): null, systematic mutation set PMID:27693354
- RPL37B (60S ribosomal protein eL37 RPL37B): null, systematic mutation set PMID:27693354
- GEP4 (phosphatidylglycerophosphatase): null, systematic mutation set PMID:27693354
- LOA1 (lysophosphatidic acid acyltransferase LOA1): null, systematic mutation set PMID:27693354
- ELC1 (elongin C): null, systematic mutation set PMID:27693354
- YPT10 (Rab family GTPase YPT10): null, systematic mutation set PMID:27693354
- BFR1 (Bfr1p): null, systematic mutation set PMID:27693354
- MRP10 (mitochondrial 37S ribosomal protein mS37 MRP10): null, systematic mutation set PMID:27693354
- RDI1 (Rdi1p): null, systematic mutation set PMID:27693354
- SSD1 (mRNA-binding translational repressor SSD1): null, systematic mutation set PMID:27693354
- SLS1 (Sls1p): null, systematic mutation set PMID:27693354
- UME6 (DNA-binding transcriptional regulator UME6): null, systematic mutation set PMID:27693354
- CDC73 (Cdc73p): null, systematic mutation set PMID:27693354
- FYV6 (Fyv6p): null, systematic mutation set PMID:27693354
- VBA5 (basic amino acid transporter): null, systematic mutation set PMID:27693354
- THI12 (4-amino-5-hydroxymethyl-2-methylpyrimidine phosphate synthase): null, systematic mutation set PMID:27693354
- LSM6 (U4/U6-U5 snRNP complex subunit LSM6): null, systematic mutation set PMID:27693354
- GZF3 (Gzf3p): null, systematic mutation set PMID:27693354
- BEM2 (GTPase-activating protein BEM2): null, systematic mutation set PMID:27693354
- MSF1 (phenylalanine--tRNA ligase): null, systematic mutation set PMID:27693354
- PDH1 (putative 2-methylcitrate dehydratase): null, systematic mutation set PMID:27693354
- AEP3 (Aep3p): null, systematic mutation set PMID:27693354
- YGR064W: null, systematic mutation set PMID:27693354
- UBX4 (Ubx4p): null, systematic mutation set PMID:27693354
- CRD1 (cardiolipin synthase): null, classical genetics, intracellular levels of threonine increased by 29.49% relative to wt PMID:31672571
- TSR3 (ribosome biogenesis protein TSR3): null, systematic mutation set PMID:27693354
- CTK3 (Ctk3p): null, systematic mutation set PMID:27693354
- YGR219W: null, systematic mutation set PMID:27693354
- YDR524C-B (uncharacterized protein): null, systematic mutation set PMID:27693354
- SWD1 (COMPASS subunit protein SWD1): null, systematic mutation set PMID:27693354
- KCS1 (inositol polyphosphate kinase KCS1): null, systematic mutation set PMID:27693354
- ATP17 (F1F0 ATP synthase subunit f): null, systematic mutation set PMID:27693354
- SEF1 (Sef1p): null, systematic mutation set PMID:27693354
- RPL16B (60S ribosomal protein uL13 RPL16B): null, systematic mutation set PMID:27693354
- FAB1 (1-phosphatidylinositol-3-phosphate 5-kinase): null, systematic mutation set PMID:27693354
- RTF1 (RNA polymerase-associated protein): null, systematic mutation set PMID:27693354
- GCV2 (glycine decarboxylase subunit P): null, systematic mutation set PMID:27693354
- PHO3 (acid phosphatase PHO3): null, systematic mutation set PMID:27693354
- NOP12 (rRNA-processing protein NOP12): null, systematic mutation set PMID:27693354
- MTF1 (RNA polymerase specificity factor): null, systematic mutation set PMID:27693354
- CSE2 (Cse2p): null, systematic mutation set PMID:27693354
- TSR2 (Tsr2p): null, systematic mutation set PMID:27693354
- FUI1 (uridine permease): null, systematic mutation set PMID:27693354
- BUD19 (Dubious open reading frame; unlikely to encode a functional protein, based on available experimental and comparative sequence data; not conserved in closely related Saccharomyces species; 88% of ORF overlaps the verified gene RPL39; diploid mutant displays a weak budding pattern phenotype in a systematic assay): null, systematic mutation set PMID:27693354
- IRC19 (Irc19p): null, systematic mutation set PMID:27693354
- DSE4 (endo-1,3(4)-beta-glucanase): null, systematic mutation set PMID:27693354
- SLM5 (asparagine--tRNA ligase SLM5): null, systematic mutation set PMID:27693354
- YGK3 (serine/threonine protein kinase YGK3): null, systematic mutation set PMID:27693354
- RPL20B (60S ribosomal protein eL20 RPL20B): null, systematic mutation set PMID:27693354
- YNL324W: null, systematic mutation set PMID:27693354
- SYO1 (Syo1p): null, systematic mutation set PMID:27693354
- SPC2 (signal peptidase complex subunit SPC2): null, systematic mutation set PMID:27693354
- DAL81 (Dal81p): null, systematic mutation set PMID:27693354
- TIM8 (protein transporter TIM8): null, systematic mutation set PMID:27693354
- FPR1 (peptidylprolyl isomerase FPR1): null, systematic mutation set PMID:27693354
- WSC2 (Wsc2p): null, systematic mutation set PMID:27693354
- MSN5 (karyopherin MSN5): null, systematic mutation set PMID:27693354
- MRPL16 (mitochondrial 54S ribosomal protein uL16m MRPL16): null, systematic mutation set PMID:27693354
- PCP1 (rhomboid protease PCP1): null, systematic mutation set PMID:27693354
- FIN1 (Fin1p): null, systematic mutation set PMID:27693354
- YIL058W: null, systematic mutation set PMID:27693354
- LRP1 (Lrp1p): null, systematic mutation set PMID:27693354
- YML082W (putative cystathionine gamma-synthase): null, classical genetics PMID:33502852
- GLY1 (threonine aldolase GLY1): null, classical genetics PMID:33502852
- VPS64 (Vps64p): null, systematic mutation set PMID:27693354
- ADH3 (alcohol dehydrogenase ADH3): null, systematic mutation set PMID:27693354
- ADH5 (alcohol dehydrogenase ADH5): null, systematic mutation set PMID:27693354
- MAL32 (alpha-glucosidase MAL32): null, systematic mutation set PMID:27693354

Phenotype: chemical compound accumulation: increased (threonine)
Parent terms: is a chemical compound accumulation: increased
